# parathion

Organism: Homo sapiens
Source: DSigDB
Evidence: text mining of abstracts

Genes named with it (25):
- AATF (apoptosis antagonizing transcription factor): PMID 23833435, 19565633, 20015457, 22027349, 22333997, 20298678
- ACHE (acetylcholinesterase (Yt blood group)): PMID 22036888, 21196108, 23424099, 22684846, 19565633, 24291005
- ATP8A2 (ATPase phospholipid transporting 8A2): PMID 23433812, 21939746, 22050358, 21336276, 23663976, 20466643
- ATR (ATR checkpoint kinase): PMID 19965764, 19965764, 20566477, 23754745, 23754745, 24812435
- CD4 (CD4 molecule): PMID 25010268, 24983818, 23231760, 23497353, 24623419, 24712655
- CD53 (CD53 molecule): PMID 21534883, 21864637, 20920556, 22834942, 22834942
- CDCA7L (cell division cycle associated 7 like): PMID 20159953, 20159953, 20724444, 23562156, 22933704, 21336276
- CHEK2 (checkpoint kinase 2): PMID 22296825, 20566477, 23150603, 23754745, 21573136, 19884341
- CYP2B6 (cytochrome P450 family 2 subfamily B member 6): PMID 20573718, 20573718, 21514354, 22083726, 22083726, 23140097
- DDR2 (discoidin domain receptor tyrosine kinase 2): PMID 23825958, 21297166, 23297407, 23150603, 21756082
- GLI2 (GLI family zinc finger 2): PMID 24067963, 24352659, 23497353, 23966382, 21049984
- KAT5 (lysine acetyltransferase 5): PMID 20159953, 19907334, 22457688, 23602893, 22884923
- MTG1 (mitochondrial ribosome associated GTPase 1): PMID 24753578, 21315360, 21454602, 22531138, 24828500, 23880768
- NR4A2 (nuclear receptor subfamily 4 group A member 2): PMID 24728996, 22771327, 23518504, 20566477, 20961955, 21573136
- PALLD (palladin, cytoskeletal associated protein): PMID 22939129, 22968680, 23351610, 20060669, 23021613, 22394556
- PCNA (proliferating cell nuclear antigen): PMID 22464192, 24674899, 23063694, 22234187, 22351771
- POLA2 (DNA polymerase alpha 2, accessory subunit): PMID 22669904, 21084297, 24931550, 22533615, 23409810, 21362617
- POLG2 (DNA polymerase gamma 2, accessory subunit): PMID 21739967, 20108981, 22799326, 20724659, 20465217
- PON2 (paraoxonase 2): PMID 22910813, 22374733, 23339411, 20556484, 19907334, 24411452
- RRM2B (ribonucleotide reductase regulatory TP53 inducible subunit M2B): PMID 20724444, 21297166, 22496656, 21640705, 23205301, 23297407
- SAMHD1 (SAM and HD domain containing deoxynucleoside triphosphate triphosphohydrolase 1): PMID 23497255, 23972988, 25038827, 23092512, 25010268, 23426363
- ST6GALNAC4 (ST6 N-acetylgalactosaminide alpha-2,6-sialyltransferase 4): PMID 23497255, 23092512, 23260109, 22589553, 24586870
- TAF8 (TATA-box binding protein associated factor 8): PMID 23101437, 22378784, 23705688, 22397499, 22154937, 23433812
- TFF2 (trefoil factor 2): PMID 22771327, 19965764, 20566477, 21092201, 21573136
- TK2 (thymidine kinase 2): PMID 20083405, 23205301, 22571666, 22902741, 22902741, 24940680
